# ferrous iron transmembrane transporter activity

Organism: Macaca mulatta
Source: Gene Ontology annotations
Aspect: molecular function
Evidence codes: IBA biological aspect of ancestor; IEA electronic annotation

Enables the transfer of ferrous iron (Fe(II) or Fe2+) ions from one side of a membrane to the other.

Genes annotated directly (6):
- SLC25A28 (solute carrier family 25 member 28): enables, IBA
- SLC25A37 (solute carrier family 25 member 37): enables, IBA
- SLC11A2 (solute carrier family 11 member 2): enables, IEA; IBA
- SLC39A14 (solute carrier family 39 member 14): enables, IEA
- MMGT1 (membrane magnesium transporter 1): enables, IEA
- SLC40A1 (solute carrier family 40 member 1): enables, IEA

Identifier: GO:0015093
Parent terms: is a iron ion transmembrane transporter activity
